# HNF1B (HNF1 homeobox B) (part 2 of 4)

Organism: Homo sapiens
Source: GTRD 20.06
Method: at least one ChIP-seq meta-cluster of the factor in the promoter, -1000 to +100 bp from the transcription start site

Bound genes, continued:
ZDHHC9, ENSG00000267280, H2BC7, ZNF440, FBXO34, ENSG00000225506, MIR6853, MSH2, IER2, ENSG00000217404, ZNF251, RTF2, IQCK, SOD2, HSPA8, INPP5F, ERICH6, NUP42, SLC2A8, SCOC, AC012409.4, ENSG00000272967, RAB6A, IDH2, LIMK2,
AC012557.1, DEDD2, ENSG00000265342, TM2D2, LOC124903567, AC010487.3, TMEM30A-DT, IDH1, RNF19B, ABI2, PDCL, MRPL21, MIS18BP1, PTPN23, ENSG00000261487, CCDC126, PPP1R8, FCGRT, SCARNA11, SNORD118, PKP4, HERPUD2-AS1, YWHAZ, ENSG00000261202, AL122010.1,
PDCD11, PLCG1, HMX2, CBX5, PTCD2, FAM81A, FAM156A, TARBP2, BAZ1B, TPST1, SYT8, EPS15, MYADM, NEDD4, ENSG00000200084, HMGN2, ELL2, BRPF1, ARAF, AC074050.2, FOXD3-AS1, GJB4, ENSG00000140650, PXK, MYCBP,
DDB2, SNORA8, GPATCH2L, ANKRD34A, ENSG00000259375, UFM1, ENSG00000260101, PGAP4, LOC124900314, SFR1, MTMR2, TAF9B, KLHL20, LOC124900414, KLRK1, CSDE1, KRTAP4-7, MRPS30-DT, PLEKHH3, P3H2-AS1, EIF2B4, RCHY1, FGD3, TBL1XR1, FOS,
PIGF, GTPBP2, AC093249.2, GANAB, FGL1, CABIN1, AASDHPPT, ENSG00000275227, ENTPD3-AS1, AC100836.1, POLRMT, ENSG00000259579, ZFAND2A-DT, MIR130AHG, SRP54, SNORA19, SLC29A3, ITGB3BP, NPHS1, PXN-AS1, ENSG00000280227, PARP1, RSRC2, CASP9, ROR1,
LOC101928596, ENSG00000248966, SLCO5A1, NUP93, SUN2, SRA1, ENHO, GSPT1, GPR87, IRF2BP1, DOC2A, NATD1, IFT52, ZNF606-AS1, TSLIG3B, NSA2, ZNF433, ENSG00000277981, SH3BP2, RPL21P43, ENSG00000274864, ENSG00000276107, ATRX, PRRT1B, INTS10,
RAB11B, VIPAS39, AL353801.3, WDR27, SNORD114-28, RFC4, DPH2, MIR4673, GPR141, ENSG00000279259, KBTBD3, HMGN4, PIGO, RMDN1, LOC100505985, ABCA11P, EHMT1, PRADC1, LOC105372710, CIPC, CHST12, VARS2, RIN1, PELP1, CFAP68,
ENSG00000242147, MEMO1P4, CIDECP1, ZNF217, APP, RPL31P25, RPL18, PRPF4, POLG2, FKBP10, LINC02889, LARP7, HACL2, DDX39B-AS1, TOMM5, EME1, ENSG00000230551, SNHG16, ZNF776, CLPB, LINC02174, HSP90B1, DCTN6, IRF2, SLC4A2,
HIGD2B, ENSG00000236269, ALG1L1P, ENSG00000227177, SNHG25, LIN52, PIGU, ERO1B, CASC11, ENSG00000280904, SRP19, AC008592.4, HAUS8, TRIP4, ZNF606, SMNDC1, BCAS3, ZNF354A, VRK1, ENSG00000279696, H2BC13, HIF3A, PCBP1-AS1, HNRNPUL2, VMAC,
RTN4, PLA2G6, RWDD4, ALG12, SBF2, PPM1D, PKD1P6, TRADD, LOC105372747, ZNF337-AS1, AC096920.1, HASPIN, ATP6V1F, ENSG00000227671, OSBP, LNCATV, USP30, CNBP, APRT, SLC35F5, RAP1GAP, FAM174A-DT, CFAP184, AL157888.1, ZNF609,
SNHG10, SAE1, COPS8, NAA60, CYB5A, PRKN, FAM227A, MOK, TECPR1, LRSAM1, ARMC2, ETS2, ENSG00000279363, PISD, SMIM10, SHB, COL14A1, USP38, ENSG00000270607, NFYA, TOR3A, ERICH1, TSPAN15, GNB2, MBD2,
RPSA, TMEM139, RNASEH1, HOXB9, ALDH18A1, DCTN5, ASF1B, TRPM7, ENSG00000227910, HTT, CNPY2, POU6F2-AS1, RPLP2, EIF2D, CIRBP, ENSG00000269921, METTL6, H2AC11, JUP, AC124067.4, TATDN3, CCAR1, GSTZ1, MIR4466, PLK3,
UBA1, NUP62CL, MCTP1, CYP26A1, MNMIP1, DLC1, AL136982.7, NUDT9, DERL2, UBE2C, DOCK11, MAN1B1, LAMTOR2, SLC44A4, ARID1A, SNRNP25, STK17B, ADNP2, PAN2, TRDMT1, C8orf76, PPP1R9B, ENSG00000272994, PER2, TAF4B,
INPP5A, AC110285.6, PLSCR4P1, FXR1, CMTR2, ENSG00000283635, CBX8, IFT74, ENSG00000281676, ENSG00000261067, BAD, CSE1L-DT, CEP250, SEPTIN11, POP7, KPNA4, AC009961.1, KNSTRN, WASHC4, EMC4, CFAP58, MAPRE2, SPC25, CCNE1, AURKAIP1,
SLC33A1, MRPS30, CDC6, AKR1B1, NR1H3, RPL32P27, BOD1, RUVBL2, ENSG00000269107, RHCE, ENSG00000176700, PNPO, CHCHD2, LRRC51, NRSN2, CSTPP1, SMTN, KATNBL1P5, ANAPC1, FLJ42393, DNAJC27-AS1, TRIM59, ANLN, COQ6, GPC2,
FAM169A, ENSG00000267321, ARL17B, ZNF91, HLA-DMB, SGTA, TEP1, RPAP3, LOC101927908, RNF103-CHMP3, SHPRH, MOB1A, HISLA, RNU1-5P, DNAJC25, LINC02532, DCTN2, UMAD1, LRRC46, SNHG4, LINC01619, ZSWIM3, FBL, ZNF703, CARNMT1,
PIK3IP1, CAP1P2, UQCRFS1-DT, LOC105369167, GPR160, GPR199P, TOE1, MAIP1, BIVM, SFPQ, CHCHD1, ENSG00000199927, ENSG00000267282, KMT5B, MT-TT, COPS7B, RAB1A, OTUB1, LOC101927572, MIB1, MRPL55, ORC6, ENSG00000231170, TIMM21, FBXO6,
ATXN10, SMAD7, RRBP1, SOCS7, AC093152.1, ZFAT, ZNF254, C1D, ARL13B, ZNRF3, LINC00862, OSR2, LINC01781, LINC03011, VEPH1, NOL10, ZDHHC24, HAVCR2, RPAIN, ZNF442, DSG1-AS1, ACSS3, LZTS3, ENSG00000267314, SNORA25,
MTND5P11, ENSG00000272660, AC026355.2, RNU6ATAC, DBP, SLC27A5, TXNDC15, CD46P1, CNBD2, ENSG00000256566, SLC38A12, SNRNP70, DCTN4, ZNF518A, FBXL20, GART, GLT8D1, MINDY2, TMEM18, CRNKL1, MST1, CLEC3B, SFXN2, LOC124903667, ZC3H7B,
LINC02098, ENSG00000166272, DNAJC2, SPCS1, SYMPK, EWSR1, ENSG00000265460, H3-3B, FHOD3, H3C4, NAGK, DDX20, SYTL5, ENSG00000238018, ZBED3-AS1, IRF2BP2, TMEM33, GIGYF2, PRKD3, ZNF589, ACIN1, RNU4-86P, GRB2, SNORD11B, SPAG9,
AC053503.5, GPR39, P4HB, ENSG00000269533, SLC44A2, CREBBP, NPC2, CMPK2, NDC1, SUPT7L, SNORD108, KRT8, LIPC, TRAPPC4, FBXO33, SMARCA5, AP1S2, CPAP, ABCA9-AS1, RNU1-124P, SYCE3, HSD17B2, BZW2, MAP3K7, NEDD1,
AD000671.3, SNORA40, ASH2L, MTMR14, ALDH1A2, TGOLN2, HOXA10-HOXA9, VDAC2, ENSG00000278643, SHANK1, OS9, ANKRD13A, LUC7L, ZNF766, AC124276.1, CYP51A1, DEDD, RBM4, TDP2, THAP10, SLC26A1, LDHD, KIAA1671, FXN, KIAA1586,
GATA2, MTCL3, ENSG00000273015, BUD13, ZBED5-AS1, MIIP, C5orf15, PAN3, COA8, SLC25A36, RNU6-433P, RBM42, ATAD1, SPATA4, HAT1, AFAP1L2, SLC17A5, FADD, GLRX3, LAPTM4B, ZNF225, ASNS, ENSG00000279018, TSPAN17, SLC6A6,
CCNT2, ENSG00000257355, HECTD3, COPA, EPHB4, SKA2, POLR3A, BPNT1, RAB39B, DLD, RAP2C-AS1, C19orf48P, ENSG00000271099, FAM221A, TMEM70, UBE4B, SIRT4, KIF14, CELA2B, AC025465.3, MIR4733, RN7SL592P, NUF2, AC110769.2, ZNF630,
WDR24, VGF, HNRNPAB, HMCES, RND2, EMC10, MRPL1, SNORD58B, ENSG00000181355, LZIC, MAFA, VWA5B2, GCAT, ENSG00000279722, NR6A1, UGDH, AL121790.2, GMPR2, SIRT1, CSF2, PJA2, SNX15, RPS19, ATG12, SLC35F2,
ENSG00000266969, SLC11A2, SNW1, WDR46, PEX14, AC245014.1, TAB3, PADI2, FAM149B1, MIR7845, ENOPH1, LPCAT3, KIF3B, TYW1, KCTD10, ZFYVE26, LGALS4, HSPBP1, DHRS3, BCL2L13, CENPK, TTI2, ZNF219, ZNF582-DT, CHD1,
ETHE1, GRB7, LINC02288, CALM2, ECPAS, TUBG1, CCT6B, ENSG00000225234, FGF14-AS2, RAB40C, MCM4, GUK1, CKB, ZNF559, NANP, SPACA5, SIRAL1, KLRC3, TPRKB, AQP5, BMP2K, MIR429, VGLL4, KCTD2, ENSG00000258493,
THOP1, CPT2, PPCDC, PTPN13, MTFR1, VIRMA, ENSG00000118903, COX7C, SMAP2, TBP, BPHL, CDKN1B, LNPEP, ZNF684, AC015802.4, AP001267.4, TTC12, TSC22D4, AC027644.3, NOL9, MKI67, SPATA24, CHFR, COX7A2L, SETD3,
VAX2, H2AC25, SNX13, PPIL2, LOC101927896, AL355297.2, DCXR-DT, DCAF16, RPL32P3, TNRC18, LOC105370047, ZNF461, ZCCHC10, MACC1, ENSG00000283201, PPARG, EVA1B, POLR2I, SCAMP1-AS1, CD109, PRKACA, LINC01844, MED30, ABHD2, CCDC198,
PPM1K, RBMY2JP, PCID2, WARS1, STX11, ENSG00000257512, ZNF570, GNAZ, MRPL27, FARS2, SRP72, NIF3L1, LOC105372480, CAND1, CDK16, PIGN, ENSG00000264772, IMMT, MAEA, LINC03057, HRG, ENSG00000224063, UBA5, CRADD, NDUFA9,
ZNF559-ZNF177, REXO5, RAB18, RNU6-1327P, AC027307.1, ATP5PB, KRT15, ING4, ENSG00000260927, RRN3, RNASEH2B, PPP3CB-AS1, GUCD1, RPL8, MYH10, OSTCP2, ENSG00000273432, ROBO3, NDUFV3, HLA-C, TTLL7, ZNF414, ENSG00000279430, BUD31, TRA2A,
ITGB1, WBP1, ZFP14, MAK16, PLCXD1, NUP98, NWD1, POLD2, TAF13, MIA, CCDC124, PNN, SUPT6H, RNF115, USP20, NRGN, ATP8A1, DYNC2LI1, LDLR, ENSG00000230832, SPINK13, EFNA4, MANBAL, CARS1, HSPA2-AS1,
IFIT3, POC1B-GALNT4, SLC2A4RG, ENSG00000227775, ENSG00000250519, CYB5R3, RPLP2P4, RNU6ATAC16P, RNU6-1309P, MLEC, PPP1R12C, SDHB, FAXC, ZBTB18, ZNF446, RECQL5, GLTP, ZNF749, EIF1AD, OSBPL11, TMEM91, RNU6-563P, H4C13, NHLRC1, EPB41L5,
GFER, TFPI, H2AC14, GARRE1, AC010201.1, PURA, EPSTI1, KIF18B, BTN3A1, AMN, LOC124903956, ATF6, AC011498.1, MRPS28, OTUD3, ZNF317, SRGAP2, FKBP2, MIR5695, PMPCB, AC008080.2, EIF2S1, ZKSCAN3, ZNF548, TCAIM,
SEC61A1, AC110792.3, RBM26, TRMT1, MAN1B1-DT, TTR, NUTM2B-AS1, REXO4, NEK6, SDHC, STK11, ERICH6-AS1, TMEM258, PHTF2, GPR158, HNRNPM, AKAP8, CPS1, MT-RNR2, DLEU2, IFT20, DLX2, ENSG00000253477, LENG1, MCM3,
ZNF587B, TBCEL, RABEPK, HOXC-AS1, ZFP2, ZNF383, RMDN3, WBP4, PROM1, HSCB, PINLYP, RGS22, NIFK-AS1, PPFIA3, MIR559, CFAP57, ERLN, HERC2P2, RANGAP1, AC074032.1, SCUBE2, CDCA8, KMT2B, TMEM183A, CNOT2,
ENSG00000250629, MAN1C1, L3MBTL2, ZC3H10, SNRPG, ALS2, SFT2D3, EIF1B, GBF1, NUDT2, ZNF680, CDC42EP4, UHRF2, TAB1, ZFAND5, LINC00898, RPL7, COL5A1, SLF1, LOC101927769, AC020551.1, YAP1, ZNF514, ENSG00000224933, LINC03033,
CPOX, ACTG1P25, SH3BP4, PRKAB1, EIF2B5, ZNF90, CD82, BAIAP2, AC092140.2, PMVK, EDEM2, ARID4A, MYG1, TOP1MT, MST1L, LINC03065, TTC39C, ARHGAP19, AC099499.1, P3H2, PSMA5, HPS3, AMPD3, PPAN, SMPD3,
VPS18, NSMCE2, DUSP3, MCL1, IFTAP, DPP8, ENSG00000235491, DHCR7, HNRNPA1, SRRM2-AS1, ENSG00000230438, BMF, TBC1D13, SMC3, WDR38, OSER1-DT, LAIR1, RAB3A, ENSG00000254791, CCDC142, GORASP2, TIGD3, LIMA1, ANKRD11, ME2,
TRIT1, GPR63, DDAH2, HECTD1, SEPTIN10, GON4L, MT-ND3, AP003419.3, HSPA6, TICRR, CHRNB1, KMT5C, AP002478.2, SORBS2, AFDN, PPP1R14B, EIF2S2, LINC03016, SCLY, ATG4A, HIF1AN, DTYMK, ST13, PSMB6, ENSG00000186301,
CLK1, MROH8, DNAJC27, ENSG00000267140, ABHD3, L1CAM, ENSG00000234678, PGAP2, RFXANK, ENSG00000223745, LYSMD1, LINC01275, RPL4, TMEM39A, DPM1, FKBP3, ENSG00000264545, FRMD5, SLC7A6OS, SPHK2, CROT, BRWD1, LINC02454, RARG, EXOSC2,
ENSG00000252787, AC024575.1, C19orf25, HINT2, MTNAP1, NLK, NPHP3-ACAD11, GCNT3, SLC2A13, HSD52, LYRM4, NPLOC4, BORA, PRKACB, ENSG00000283189, PSMB9, MARF1, CCDC157, SNORD59A, DBF4, BBS5, AL137071.1, MSL2, FAM20B, GGA1,
MTFR2, CEP89, MKNK1, NBAS, SAP30L-AS1, GPRC5D-AS1, PSMA3, MRPS14, SLC30A5, ENSG00000184220, SLC38A1, RNF157-AS1, DERL1, PSMD6, LOC124904795, AC011726.3, CCDC34, TUBB4B, CHEK1, EIF6, TTC6, KNOP1, SEPTIN7P1, AGL, RPUSD3,
ULBP2, TAF15, AC091917.3, GCLC, SLC39A1, TRMT2A, BICD2, RNMT, LRRTM4-AS1, ARHGAP31, EML6, ENSG00000230658, PARD6G-AS1, AC034206.1, CARD10, SLC39A9, ENSG00000225169, SHOC2, HABP4, SNX19, SIX3, ALDH1B1, ENSG00000111850, PTPN21, DENND5A,
DARS1-AS1, POLR3F, HSPA5, BMP4, PAPOLA, ENSG00000271991, ENSG00000100101, NBR1, AC091271.1, USP42, RAP2B, DKC1, DRC4, AGPS-DT, HK2-DT, ADISSP, DBI, CDC37, RNA5SP21, SOS1, LLGL2, MAT2A, MBP, CPN1, SPATC1L,
SRPK2, RAB3IL1, TMEM269, PPAN-P2RY11, EEF1AKMT3, PDIA3, AC019254.1, ILF3-DT, ZNF84, BRK1, MELK, RHOB, PDXK, GABBR1, DDX43, ZNF713, ZNF195, MRPS18A, AC068473.5, LRRC1, ZNF57, CFAP298-TCP10L, GABPA, CPB2-AS1, ZNF540,
NCK1, LOC127814295, EIF3J, UBE2Q2P2, SLC5A6, SLC35B1, ZNF623, EOLA2, HLA-DPA1, GEMIN8, RN7SL851P, JUND, KIF16B, LINC01132, AC120024.1, NDUFB5, POLG-DT, STX16, ACYP1, ANKHD1-EIF4EBP3, RND1, ZNF532, RRAGC, ENSG00000261635, ENSG00000283549,
SEMA6A, SLAIN2, ZNF85, PRKAG1, AGGF1, UBXN6, TM4SF1-AS1, ZNF689, MIR6832, PGC, SNHG12, ENSG00000227540, C1GALT1, MIR302CHG, RAB5B, TSPYL4, LRRCC1, AC069148.1, PRSS16, DNAJC13, GEMIN6, HDAC7, CCT2, DRC9, CEP63,
RDH10-AS1, PDZD11, ALG9, MEIS2, ENSG00000231188, TMCC2, CDS2, PTPRS, AC068724.1, DHX29, SEPTIN7-DT, Z93930.2, METTL15, BANP, AC084116.2, SMARCAD1, PLEKHM3, AL133551.1, PCAT7, OSER1, EIF4G1, KHDC4, ENSG00000229155, TMEM38A, CKAP2-DT,
CFAP53, BBS4, FAM43A, ENSG00000236420, FDX1, ENSG00000272822, TSSC4, LRAT, FIRRM, AC090826.2, RYR1, RN7SL141P, ENSG00000230021, COMMD9, TAOK1, DDX21, LINC01843, CAPNS1, TSPAN3, LANCL1, RASA2, AP001107.3, AL138760.1, PRPSAP2, ZNF121,
CFAP54, RN7SL1, MIR4449, ABHD12, MERTK, ODAD3, IFT172, AC009093.4, FAM111B, PFN4, TXNDC11, AMOTL1, TK2, ENSG00000181222, TEKT1, SERPINA5, ENSG00000228350, MAGOHB, KLHL4, VNN3P, ADD3-AS1, HNRNPR, ENSG00000279692, KIAA0319, ENSG00000233664,
WAPL, RGMB-AS1, RHBG, SELENOO, TMEM63C, TOB2, PSMG3, NUTF2, AC097478.3, TAF1D, ACTN1, API5, SET, ARHGAP19-SLIT1, ENSG00000260608, RPS2P29, VAMP4, ENSG00000237298, ARL6, SOX12, PLK2, MIR100HG, RPA2, TMEM8B, THAP9,
KIAA0586, ENSG00000259053, RTL5, ENSG00000264488, C2CD4D, RPL7P30, RAD17, VPS37D, GARS1, CFAP251, UBE2I, SPTBN4, COPB1, BAIAP2L2, ADCY6-DT, AC004691.1, OFD1, EI24, RASAL2, ENSG00000283149, ADAMTS14, PSMD10, SLC26A2, MSRB1, ZBTB48,
PDCD6IP, KIF18A, ZNF460-AS1, ENSG00000156273, MRPL53, ENSG00000233387, CDK19, MYBL1, AL590867.1, PRKAB1-AS1, AC017083.1, DFFA, PRR5L, SYNE2, ARHGAP10, ENSG00000271430, CFAP77, SEC22B, ZNF277, USP35, EAF2, SNHG1, ENSG00000251301, DHRS7B, GBA1LP,
ENSG00000272145, ENSG00000254692, IQCC, MT-ATP8, SF1, TXNRD2, DNAAF3, TOLLIP, UTP25, EXOC7, RHOG, ZSCAN20, JADE1, QRICH1, STPG2, SRP9, TVP23B, KDM5B, GATAD2A, HLA-DOB, RNPEPL1, HYKK, NDUFS7, NDUFAF1, SEC1P,
THOC5, MMUT, REXO1, H2AC15, PTGR2, CADM2, CFAP91, MRPL33, XXYLT1, GCSH, PDK4, SSTR5, ARHGAP11A, GSK3B, ARL14EP, RSPH14, GRPEL2, EDRF1, ATP8B3, SNORA26, USP48, AIMP1, KYAT3, ENSG00000283294, PLAC8,
AP001469.3, MFSD2A, CCDC28A-AS1, CLPX, KRTAP2-3, MAP1LC3A, GCNT2, WDHD1, PYCR2, DHX32, POR, ENSG00000273724, SPATA6, ZNF790, ZNF594, BRAP, RP2, CRY1, LPAR3, ENSG00000253320, SUV39H1, ENSG00000256500, AC091212.1, ZC3HC1, IL6ST-DT,
ENSG00000260992, ENSG00000267173, CYP1B1, TRABD-AS1, RNF216P1, PHB1, TMEM248, KPNA3, ZNF566, NELFA, TSTD2, AL158835.2, CYRIB, KMT5A, NKILA, AC124067.2, APH1A, ZNF613, AC073389.1, MZT2A, CHMP1B, SFN, HPF1, PCM1, ZNF585B,
ZNF200, ENSG00000272367, RNF186, ENSG00000228274, RNU7-75P, ELOVL3, ARID2, PIM1, UBFD1, MARCHF3, RN7SKP55, SNORA75, LRRC8D, PRR3, CDON, OLMALINC, SWSAP1, RN7SL455P, ZNF443, ASTE1, ANKHD1, EIF4A1, ENSG00000186184, RICTOR, MIR629,
HMGN3, TMEM267, BMPER, MAP3K20, RALGAPB, NDUFB9, PRPF38B, RNU7-70P, NDUFAF5, ENSG00000218586, AL451042.1, ZNF691-DT, TOMM70, LMBRD1, AL389885.1, SAP30L, TMED5, PLRG1, DHX40, AC073575.1, NFATC2IP, ZBED6, TBC1D10B, IFI6, ARL2-SNX15,
AC133550.3, RPS6KB2, SYNRG, MYSM1, LSM1, SDHAF3, AFF1, BORCS7, DHODH, TNRC6A, IRF2-DT, AC007029.1, AC117394.2, ERV3-1, RUFY1, WDR35, ZW10, ZNF81, AC018653.3, ENSG00000267446, ZNF678, ENSG00000269307, SLC27A1, DHFR, C21orf58,
ZBTB22, ADH5, GNA12, UTRN, TEFM, TIMM44, TPBG, ENSG00000250910, IGF2BP3, ARHGAP1, NRDC, SIX2, AC104794.4, AZI2, LAMA4, DZIP1, RFC3, SH2D5, ENSG00000279901, RNASE11, SYNGR4, RNU6-402P, LOC100996660, AC107220.1, ZNF669,
ENSG00000281825, ENSG00000230165, CSNK2A1, AC022211.3, AL627171.1, DDA1, SNF8, NAT8, STX4, SAR1A, GMDS-DT, MAPKAPK5, ENO1, CCDC77, RPL27, NPM3, HEXA, ARRDC4, ZNF771, NCBP2, ZNF322, VAMP7, FGA, NRXN2, RNU7-50P,
SLC38A2, CCDC127, NRP1, LINC01972, DNAH2, NAE1, LINC01128, MAP9, ENSG00000273658, STAT4, ENSG00000249985, ABCA9, KDM5C, UXT, LINC00896, IZUMO1, ABCB9, LOC101929566, ENSG00000250247, SLC16A5, FAU, PPP2R1A, MITF, AL513320.1, CENPVL3,
LINC02593, FLRT3, ZNF286A, MYO16, SLC2A1, MIR4999, SNX8, ALDH3A2, ENSG00000263307, COX8A, FANCD2, TULP3, RRP12, MIEN1, AC010333.3, SAMTOR, NR2C2, FKBP5, ARHGEF39, ANKIB1, PPIL4, VWA7, CRIPT, KRTAP3-1, RPL13A,
PIGX, LRRC74B, KCNJ10, NDUFS1, DDB1, H2AZ2-DT, AC097532.2, ENSG00000233937, PPT2-EGFL8, H2BC27P, BRMS1L, ENSG00000282836, TLL2, DLX1, GTF3C5, ENSG00000223478, RRAGC-DT, SMG8, RPL29, FYTTD1, CSTF1, CHCHD6, LINC00616, ZNF8-ERVK3-1, AP001781.1,
SP3, STAP2, AC010761.2, CHCHD3, AC087752.3, ENSG00000223734, ZNF320, APOC1, DNAAF10, PLSCR1, ABCF3, TXNDC12, AFG1L, IFT122, TMEM156, NME1, SLU7, PPFIA1, WDPCP, RPL19, ROCK2, CUBN, TMEM198, HJURP, GCDH,
CCT6A, MACO1, ULBP3, RSBN1, GOLGA1, PPP1R12B, TBL3, AL078581.2, AL158152.2, BTBD9, WDR53, ZNF737, ESRP1, CPSF6, TZMP1, TPP2, DNAL1, ZNF587, RPL7L1P8, RNF139, AC092954.1, PRCC, MAGOH, CCDC107, PKD1,
DUSP5, BTN2A3P, LTAP1, MIR6089, AL121992.3, DPP9, RPS19BP1, SPAG5, ALKBH7, AC008686.1, ENSG00000268858, HELB, AL392172.1, SIX4, CCDC61, RSKR, FLNC-AS1, PRMT5, AAR2, GTF2I, OIP5, MIR5582, MLX, TMEM52, TRAK2,
NUP153, LINC01393, PES1, EIF4E, ENSG00000234614, STAU2, PRR5, TENT5B, MPRIP, ZSCAN2, DDX49, ANKFY1, SERPINB8, CST5, SERP1, ZNF682, AJ009632.2, CTR9, AC009118.3, WDR37, SNORA15, ENSG00000268163, ENSG00000268061, ENSG00000198106, MBD4,
RDH13, RAB11FIP5, PTPN12, SLC7A2, RBM45, BICD1, SLC39A6, SKIL, AP001596.1, SAXO6, ENSG00000261427, SCIRT, DNAJB5, CDK5RAP2, KIF9, ATG10, AGPAT1, PPM1B, LAMB1, TNS3, SAP30BP-AS1, TPP1, RALBP1, ENSG00000255147, EXOSC5,
DCAF12, ANAPC5, USP14, USP45, ENSG00000271380, CCR10, UBE2T, AP2B1, RBM8A, ETFRF1, ENSG00000197912, CERT1, FGD5-AS1, VPS33A, USF1, TRAF2, MFAP1, PIGBOS1, OASL, COPB2-DT, EPCIP-AS1, DHPS, FUBP1, CDCA2, CLIC5,
ATF7, ENSG00000230124, BRSK2, MRPL52, ENSG00000227615, ZCCHC8, ZNF561, TBCC, COG4, ENSG00000235084, NACAD, CYP26B1, DPF1, RIOX2, RHPN1-AS1, DDX3X, ASB6, ESPL1, VCF1, SNORA78, AC233280.1, TMEM160, TSEN2, EIPR1, ATP6V1E2,
ENSG00000283563, CENPI, RLF, MT-RNR1, P2RY6, NSDHL, RGMB, STX5, NIPA2, FUZ, CASTOR3P, EFEMP2, SREBF2, ZMYND10, NDUFA6-DT, ENSG00000261553, LARS2, NFE2L2, SNAPC3, H2AC21, PDZD8, CYB5D1, CEP68, SGPL1, SAP30-DT,
PLCXD2, NDE1, RBP4, HSD17B8, HOXC13, ALKBH8, ENSG00000273049, SPATA17, FADS2, DCLRE1C, EIF4G3, G6PC3, DRC12, SMARCD2, ANKS3, GINS1, PRMT7, TMEM245, USP37, ECE1, ENSG00000256159, AC073842.2, WIZ, LOC100129554, PKM,
PYCR1, HDAC11, WDR81, TMEM223, SNORD116-12, MIR548AR, PPP4R3B, AL592431.1, ZFHX4, SLC25A16, WIPI1, ZNF778, ENSG00000260778, ZNF326, IL31RA, ENSG00000242154, DNAJC18, TFRC, ACOT7, ENSG00000214106, PDF, TENT2, RPS3A, SULT2B1, MIR545,
RESF1, CFAP298, DNMT3B, ING2-DT, GTF2B, MYL6B, MAPRE1, NR2F6, WDR45B, MZF1, EMC3, ZNF773, RAMACL, ATP5MJ, TMPO, ACTR1A, SH2B3, GBP1, LMO7, ST20, OTUD5, RBBP6, ARV1, CNKSR1, LINC00869,
PPIG, FGB, MAFTRR, CSRNP1, DGLUCY, SYCE2, CEP128, SC5D, DNAAF4-CCPG1, ACOT13, SUCLG1, RN7SL369P, TK1, LTBP4, G3BP1, NUP54, AL137856.1, CNIH2, ANGPTL1, NR2C1, RNU11-3P, CDHR2, RFX3, RPS3, ENSG00000279589,
DDX50, HMOX2, SLC43A1, BUD23, AC027682.4, ENSG00000267334, HSD17B1-AS1, NRBP1, RAB4A, PEX7, RPL37A-DT, CACNG6, EIF2B1, MMACHC, RHOBTB3, CEPT1, HSPA1A, RNU6-951P, CPNE1, ENSG00000258623, AKAP9, COMMD6, PPOX, SORL1, TAOK2,
RUFY3, CAVIN3, C8A, RCAN1, RNU5F-1, CBFA2T2, CENPH, RNU7-43P, RELCH, ENSG00000245910, SRC, PPFIBP1, GPI, TYW1B, ATG5, AC114271.1, ZNF17, ENTPD6, DNAL4, ZDHHC2, RXYLT1-AS1, WDR19, ENSG00000255568, ABHD17A, ENSG00000256407,
GOLIM4, MED13, GFM1, RNASEH2C, JTB-DT, MRPS27, G6PD, ITSN1, PHF23, LIN7C, KPNA2, ENSG00000221514, EEF2KMT, RDX, SAMD4B, RACK1, MIR6780A, SPTLC1, SRSF11, TIGD6, TM4SF19-AS1, CHD2, SCAMP5, GLUD1P2, HDAC1,
TRAPPC6A, ENSG00000219159, F11R, MRPL24, TPM4, PPFIBP2, HNRNPF, NAV3, MFN1, RNF187, MT-ATP6, RPL23AP85, MEX3C, LINC00479, SCAF4, GNPTG, CDK9, PIK3C3, RBM4B, APC2, FLG-AS1, AC011481.1, ATP6V1E1, NXT2, SLC25A53,
ENSG00000145075, ENSG00000258704, AHCYL1, ENSG00000273340, RPL35AP17, BMI1, ZNF286B, ENSG00000231154, ENSG00000214189, NUAK2, CTDSPL2, RPS27, DNAAF8, AC068205.2, CBX3, IER3IP1, ENSG00000264538, RTTN, CETN3-AS1, CPSF3, PTP4A1, MAOA, METTL14, TASOR2, SLTM,
LYST, SIRT2, HESX1, IWS1, ZFP62, MIB2, TRAPPC2B, MIX23, XBP1, RMRP, MORN3, SLC2A6, COL5A2, TCF3, SMG1, DYRK1A, ENTPD4, ENSG00000258754, NUP214, EMG1-1, ETV4, DCAF7, ZFYVE21, ENSG00000251131, RNA5SP146,
CLPP, GTF2IP12, IPO7, ANKRD40, KLHL12, UQCRC2, PDAP1, CASP2, RUBCN, HLA-E, THOC2, ZNF862, STXBP6, CDC25B, NR1H2, TFE3, POLR2C, ABCC4, DMXL1, NOL11, LRRC49, NCAPD2, ZNF20, HDHD5-AS1, UVSSA,
CEP95, HNF4A-AS1, SLC35A2, CHST11, PAK4, VASP, RBM3, IFT56, C4orf33, ARHGEF38, RAB26, CCNH, MIR4500HG, ZNF429, VCPKMT, ENSG00000224490, SPTBN1, MIR548AA1, MVK, ABCB8, FAM217A, MZT2B, GHITM, CGGBP1, RNU6-449P,
DYNC2I1, RAB11A, ADAP2, AL138762.1, IGDCC4, HIGD1A, ORC5, ZNFX1, SEC61G-DT, GSE1, PDCD6, ZNF92, ZSWIM9, CAPS2, HLA-DPB1, YIPF1, SLC19A2, YY1, PTPN1, MPV17L2, ETFBKMT, L2HGDH, CD164, FOXK2, PHPT1,
SNAPC1, LENG8-AS1, NSUN5, PLAC1, YIF1A, NCAPD3, BBOX1, TSPAN8, AC073263.2, LINC02274, LOC101928053, AC015849.2, TRIM28, MDC1, KIF22, U2AF2, DYNLRB2, ZNF451, NFIA, UGDH-AS1, ENSG00000258591, PRPF40B, GLYCTK, ENSG00000251003, CPNE8,
AP3S1, CHAC1, LARS1, PDE7A, PNRC1, AC009120.2, TEPSIN, PDXDC2P, FAM162A, UBE3C, DENND2B, ZDHHC5, DENND6A, ENSG00000206828, ENSG00000280734, ENSG00000230091, FEM1B, HDHD5, ZNF628, PLIN5, RELB, BUB1, PTCD3, FOXD1, ZNF608,
TRAF4, RAD51B, SNORD19C, LMBR1L, RPIA, ZBED4, TDRD3, ENSG00000227702, ENSG00000204196, BDP1, ENSG00000272752, XPOT, LOC124901409, PLPPR1, EXOC6, ADI1, SLC25A17, ACADSB, UBE2A, KIFC3, LOC105274304, ENSG00000275033, KHK, VTI1B, MIR367,
FAM229B, AKAP8L, DCP1B, RGS9BP, TMEM147, MCCC1, AC022916.1, LOC388282, AC093620.1, SLC3A2, JUNB, RNF44, TEX12, RIOK2, CCT7, XRRA1, HIBCH, UCA1, CCT8, GOLGA3, TMTC3, NEURL2, ENSG00000272645, RNU6-406P, ABR,
GRAMD2B, RFWD3, PPP4R3B-DT, CORO1C, CCNK, BCAM, RPRD1B, SKIC8, TINF2, ARFIP2, DECR1, CYP2U1, FANCG, BTBD3, SDF2L1, ALG10B, CLHC1, HNF4G, SPA17, HDAC8, KANSL2, EFNA4-EFNA3, LINC02475, SYT5, HLA-F,
RTEL1-TNFRSF6B, AL355112.1, AC093512.1, ABHD8, NPC1L1, ADAT1, ENSG00000263212, AC026458.2, ENSG00000238173, PTDSS2, REEP6, RPL27P12, CREB3L2, THAP7-AS1, SCARNA4, ATP6V1G2-DDX39B, ZHX3, LOC105371430, NOL8, ENSG00000258175, APOO, H2AJ, PRANCR, FAM13A, DR1,
UFD1, GARIN5A, Vault-3, MILIP, MRS2, KHDC1, ENSG00000257155, CYTH1, MT-TG, ENSG00000215154, AC022509.4, NUDC, MUS81, ZNF566-AS1, ENSG00000277602, CCDC47, POLD3, SPACA1, NCBP1, ZFP37, FTO, AL020997.2, DCAF11, PARN, KATNB1,
SMIM2-AS1, YOD1, APTX, SMIM12, ENSG00000224505, TUFM, LINC01273, BACC1, ARHGAP33, KCNIP2-AS1, CLTCL1, MRPL4, C2CD3, FAABTP, MRPS17, MTHFSD, FASTKD3, SOWAHC, COX14, SEC23IP, CYB5R4, SRF, ALG14, ENSG00000233643, CCP110,
EFCAB12, NDUFB7, RFC1, NEURL3, KCNIP4, PRP4K, TLE4, ZFP36L1, ZBBX, DEPTOR, ADGRL1-AS1, RECQL, RNU7-128P, AL109945.1, HYOU1, CSPP1, BORCS8, RBMXL1, RRM2, MTMR4, NIPSNAP1, AAMP, FAM149A, SNORD111, CCDC51,
FBXL9P, RPL37P12, CEP41, CHRAC1, KDM4A, SEMA3C, ZNF547, SLC25A26, HOXB3, ENSG00000280443, DHRS4-AS1, TIPE1, FRK, CELF1, POP4, MOB1AP1, MIR4479, CFAP65, APLP2, CLPTM1, GOLGA5, PTRH1, USP5, NUDT22, ADK,
IDI1, MRPL51, KIAA1191, AP000640.1, CELSR3, DST, AC025423.1, NALCN, STAT3, LINC00665, BRINP2, NDUFA6, ASAH1, CCDC89, ENSG00000225981, STK11IP, SH2D6, MRPL20-AS1, RNF2, PHB2, GRWD1, SBF2-AS1, ANP32E, MIOS, DNAJB4,
ZNF2, H2AC6, ITM2B, PTTG1, RAB33B, ENSG00000221184, DDX56, CPEB4, ATP2A2, SNTB1, HDDC3, ENSG00000264217, SMAD3, EDN1, PIF1, CCDC171, AOAH, RAB43, INIP, GEMIN4, TREX2, ZNF740, ELP2, ZNF808, GTF2E1,
RIBC2, RPRD1A, DDX3Y, AC091965.1, SAP30, RN7SL391P, CFAP119, ERCC5, SNX18, RUSF1, TOMM40L, IFT57, SNORD104, CITED2, BLVRB, CAPRIN1, PCNT, ENSG00000248925, INTS14, SLC25A20, AEN, HRAS, TRBJ2-2P, NUSAP1, RPS25,
CSAD, LRRC73, ATF6B, COIL, HYCC1, REPIN1, ARL2BP, CTSS, PRICKLE4, HSPE1, YIPF2, GPCPD1, MTX2, SLC5A2, USPL1, AC068985.1, GYS1, PEDS1-UBE2V1, NLRX1, LRRC8C, ARL8B, SERINC3, LYNX1, LAPTM4A, DHTKD1
